HYPOMAGNESEMIA, SEIZURES, AND INTELLECTUAL DISABILITY 1
Rattus norvegicus, Rat Genome Database disease ontology annotations

A disorder characterized by onset of seizures associated with low serum magnesium in the first year of life. Affected individuals show variable degrees of delayed psychomotor development. (OMIM)

Identifier: DOID:9005063
Synonyms: HOMGSMR1; Hypomagnesemia, Seizures, and Mental Retardation 1
Parent terms: is a HYPOMAGNESEMIA, SEIZURES, AND INTELLECTUAL DISABILITY
Evidence codes: ISO sequence orthology

Genes annotated directly (1):
- Cnnm2 (cyclin and CBS domain divalent metal cation transport mediator 2): ISO from OMIM; ISO from ClinVar PMID:24699222
